ZBTB47 (zinc finger and BTB domain containing 47)
Homo sapiens, ChEA3, ARCHS4 co-expression library

Content: the 300 genes whose expression follows the factor's most closely across public RNA-seq samples

Co-expressed genes (300):
KIF1C, SYNPO, MAP4, SPEG, NFIX, JPH2, TCAP, TOM1L2, MTSS2, HSPB6, SHISA4, DAAM2, MYH7B, SCN4A, SNTA1, TNNC1, NFE2L1, TPM2, AP2A1, MB, FXYD1, OBSCN, ACTN2, TRIM54, CAMTA2,
CKMT2, NRAP, SORBS3, EVI5L, ZCCHC24, LMOD2, PERM1, NDRG2, COX6A2, SRL, MYO18B, FHL1, MYOM2, LDB3, PGAM2, DDN, KLHL38, MAP7D1, THRA, PINK1, SYPL2, PIP5K1C, PYGM, GOLGA6L7, RAB11FIP5,
DYRK1B, CORO6, DES, ZNF358, RYR1, DVL1, ASB10, MAPK8IP3, CACNA1S, CKM, MYO18A, S100A1, MYOM1, MYOZ1, MYPN, CASQ1, DHRS7C, MYH7, SGCA, PLPP7, LYNX1, PKD1, TP53INP2, PLEKHM2, FITM1,
CCDC188, STYXL2, MYADML2, ENO3, SLC25A23, TXLNB, MYLK2, HSPB7, CACNB1, MYBPC2, SAMD4A, TNS2, PDE4DIP, NFIC, TNNT3, SEMA6C, MYL3, MAP3K10, STAC3, GOLGA6L2, KCNJ12, DUSP13B, ANKRD23, MYOM3, FAM187B,
DNAJB2, HPCA, MFN2, GARIN5B, TMOD4, DAB2IP, HDAC11, MYOT, PRKACA, HCN2, PPP1R12C, RPL3L, MAPK8IP1, CMYA5, SMTNL1, SMTNL2, ATP1A2, PACSIN3, ADPRHL1, CTIF, PSD, TPPP, PACS2, SPPL2C, ASPNAT,
UCP3, SMCO1, GOLGA6L22, TNNI2, HHATL, TESK1, ACTA1, MAST2, CSRP3, CFAP144P1, BCL2L2, HOMER2P2, ASB2, UNC45B, ADSS1, OGDH, TNNT1, PPP1R3C, MYL2, LAMB2, ABCA2, GOLGA6L3P, TMEM38A, SPATA3, NCS1,
MPRIP, AMPD1, SMPX, SLN, AKAP1, TBC1D28, RTP5, GOLGA6D, LRP3, FHL3, PCSK4, KLHL40, ATP2A2, H1-7, LRRC14B, ALPK3, CARNS1, ATP2A1, ACTL7B, PRR30, SVIL, ADGRB2, RUSC2, ARHGEF17, ZBTB4,
MYBPC1, IQSEC2, TRIM63, PPP1R3A, HJV, MYH2, ANKRD2, DNAJB8, RNF151, DCAF6, NT5C1A, PDLIM3, GOLGA6L10, COX7A1, DLG4, NCDN, LRP1, GOLGA6L5P, SYNPO2, MYF6, DUSP29, ACO2, FBP2, SMYD1, PALM,
TEF, CACNG1, SPATA31A1, COQ8A, FBXO40, CNTNAP1, SH3PXD2A, MAPRE3, FABP3, SGCG, CDC42BPB, ATN1, GOLGA6B, MEGF8, ADD1, ARHGAP35, KLHL41, EEF1A2, ARHGEF25, SBF1, PRM3, ABLIM2, RTN2, TAOK2, KLHL31,
TNNC2, RBM24, NACC2, APOBEC2, ABR, GOLGA6L6, GOLGA6L17P, LGI3, PACSIN1, ACTRT2, MAP1A, ZC3H7B, PFKM, CDK18, KIF2B, ACAP3, CERCAM, HSPB8, ADCY5, MROH5, CCDC185, BRSK1, FBXL16, TNK2, KCNJ4,
SPATA31F1, SLC25A4, MTURN, BIN1, LZTS2, KIF13A, PRKAG3, LRRC20, RPS6KA2, H1-9P, SNPH, HRC, TXNDC2, GRIN1, TBC1D3B, IPO13, MRAS, XIRP2, ACTN3, GPC1, PHYHIP, LRRC30, LRRC39, SEPTIN5, PHLDB1,
HIPK2, TSSK2, FAIM2, TPPP2, MYL1, EVX2, DMPK, WDTC1, TBC1D3P1, SCN1B, KCNJ9, GARIN6, GIT1, PAQR6, CLIP2, GOLGA2P6, CIC, CENPB, CAMK2A, LMTK1, SPATA31D5P, KLC2, GPD1L, PGM1, SRRM5
